Transcription factor: CREBL2 (cAMP responsive element binding protein like 2)
Species: Homo sapiens
Database: ChEA3 tissue library, muscle
Content: genes co-expressed with the factor in samples of this tissue

Co-expressed genes (300):
CYBRD1, CTSO, HEXB, CYP2U1, RECK, C1RL, C1R, C1S, LPAR1, SNX33, GPNMB, SCPEP1, LGALS3, APPL2, SLC66A3, MMP2, ATP8B2, TIMP2, PLEKHO2, TWSG1, MYO1D, TK2, PPM1M, KDSR, CLMP,
TBC1D2B, CALHM2, GPR176, CBLN3, CAMK2N1, SNX9, CCDC80, PRSS12, VAMP4, EHBP1, NIPAL2, ADM, ANKRD13A, PIK3IP1, TRAM1, SWAP70, ITM2B, SLC2A10, PXK, LAYN, DPYD, LAMP1, PCDHGA12, C6orf89, SLC25A43,
RPS6KA2, MOXD1, STAT6, TMCO4, MRGPRF, STS, PODN, STAT2, ABHD15, CRTAP, APH1B, GCNT1, LRRN4CL, HRH1, MXRA8, DRAM1, STEAP1, DDR2, CTSK, ERMAP, SERPING1, SERINC3, TCF21, ADH5, TWIST2,
NKX6-1, PLPP3, XG, GNS, TMEM47, AZI2, HS1BP3, MAN2B2, RAB29, FOXF2, NAALADL1, CTSA, SYT11, NFE2L2, PLSCR4, FKBP9, RAB8B, NBL1, IL10RB, SPATA18, GREM1, TTC7A, B3GNT9, ANXA4, LTBR,
IL1R1, MAN2B1, GPR137B, CREG1, DIPK1A, NIPAL3, BICC1, ARHGAP20, NUDT18, MAPK10, DAB2, IFNAR1, LRP10, CLDN23, RARRES1, MVP, SLC9D1, CABLES1, KANK2, RRAS2, NR2F1, TRADD, TNFRSF1A, NCAM2, PRELP,
RAB23, GINM1, QSOX1, VAT1, DSE, ACKR4, HSD17B11, VPS41, RETREG2, SUMF1, CEMIP, HPS1, CCBE1, MDGA1, C14orf132, RARG, LLNLR-271C9.1, RP5-1024G6.9, DEPP1, CD302, GRK5, SHC3, TMEM248, CTTN, FEZ1,
SLC41A2, WASHC2A, OSR2, PRNP, XPC, ZNF815P, FAM114A1, FGFR1, GDF10, PIANP, AP3S1, NAGLU, ADGRD1, PYCARD, MAPK3, TMEM35A, ANO10, JADE2, TCFL5, RP11-100G15.7, GJD3, GOLPH3, PCDHGB5, SMIM14, ZMPSTE24,
F2RL2, AOX1, DENND2D, CNRIP1, ARB2A, WDR19, TMEM43, MFAP4, KLHL36, LXN, CES1, SPTLC1, VSIR, FAS, ROM1, CPQ, CARD6, TPP1, PGM5P4, ADAM33, SEC22C, SLC44A1, TSPAN4, FAM180A, PLA2R1,
GPR108, AIDA, IGFBP4, RP11-579D7.8, RAB13, BDKRB2, SHFL, SNX18, GBA1, SVEP1, SMARCD2, CPA6, NUMBL, MEIS3P1, EPAS1, SSH3, PAMR1, NFATC4, OSBPL5, TMEM119, ATL3, NPR2, GLMP, TXNRD1, SLC35B3,
RRAGC, OSMR, VGLL3, KITLG, GNG12, GNL1, CD44, TRAM2, PARP4, PLBD2, ABCC1, SGMS2, CLIP3, G6PD, TPST1, SGCE, SLC9A9, PSAP, SLC45A1, HGSNAT, MAP3K12, TBC1D5, SERINC1, FMOD, LTBP2,
PABPC1P4, BNIP3L, EMILIN1, EPHB6, TCTN3, ADH1B, GJC2, PCDHGA4, EHD2, FBLN5, LURAP1L, PDGFRA, DNASE2, TGOLN2, ST6GALNAC6, PIGV, ECM1, FGF7, ADAM9, ATP5PBP5, FIBIN, BTN3A3, SLFN5, RSPO1, AKAP12,
METRNL, SAV1, SOD3, VPS4B, TSPAN5, STEAP2, EVC, AK8, SGPP1, TWF1, C17orf58, CLCA2, SH3D19, RALBP1, MUC1, PEPD, TTC8, GRN, BASP1, BACE1, PTGFR, SDC4, FOXQ1, CDIPT, GSDMD
